# Congenital Heart Defects, X-Linked

Organism: Rattus norvegicus
Source: Rat Genome Database disease ontology annotations
Evidence codes: ISO sequence orthology

Genes annotated directly (1):
- Nono (non-POU domain containing, octamer-binding): ISO PMID:27550220

Further genes annotated to more specific terms (1):
Zic3

Identifier: DOID:9006385
Parent terms: is a X-linked monogenic disease; is a congenital heart disease
Child terms with annotated genes: visceral heterotaxy 1 (1)
